MFAP5 (Homo sapiens): relations recorded in MSigDB transcription factor motif sets

MFAP5 has its expression controlled by ESRRA; FOXO4; GCM1; SOX9.